Disease: Carcinoma of ampulla of Vater
Species: Homo sapiens
Database: DisGeNET, all sources
UMLS: C0262401
Class: Neoplastic Process

Score 0.1 to 0.3 (1):
- APC (APC regulator of Wnt signaling pathway)

Score below 0.1, mostly text-mined (36):
ELF3, BRCA2, CEACAM5, ERBB2, KRAS, MUC5AC, PIK3CA, PIK3CB, PIK3CD, PIK3CG, TP53, CD274, CASP3, CASP7, CASP9, CD44, CDX2, CYP1A1, EGFR, ERBB3, ERBB4, HMGB1, HNF4A, MKI67, MLH1,
MMUT, PLAU, PML, PRKACA, PTGS2, RNASEL, SOX2, SPP1, AGR2, IMP3, MIB1
